Organism: Homo sapiens
Source: Harmonizome dataset GO Biological Process Annotations 2015
Set type: biological process

Genes (31):
UGT8, SPTLC2, CERS1, B4GALNT1, ST8SIA3, GBA1, ST8SIA2, CERS5, CERS4, CERS2, ST8SIA6, TLCD3B, GAL3ST1, SMPD1, ST6GALNAC6, ST8SIA4, ALOXE3, SPTLC1, ST3GAL5, DEGS2, SMPD2, SAMD8, CERS3, CERS6, SMPD4,
P2RX1, UGCG, AGK, P2RX7, CLN8, ALOX12B

Gene list: ceramide biosynthetic process
The chemical reactions and pathways resulting in the formation of ceramides, any N-acylated sphingoid. (Gene Ontology, GO_0046513)
Link: http://amigo.geneontology.org/amigo/term/GO:0046513
